GO term: endosomal vesicle fusion
Species: Macaca mulatta
Database: Gene Ontology annotations
Description: The homotypic fusion of endocytic vesicles to form or add to an early endosome.
Identifier: GO:0034058
Synonyms: endosome vesicle fusion
Parent terms: is a vesicle fusion
Aspect: biological process
Evidence codes: IBA biological aspect of ancestor; IEA electronic annotation

Genes annotated directly (3):
- VPS41 (VPS41 subunit of HOPS complex): involved in, IEA; IBA
- TGFBRAP1 (transforming growth factor beta receptor associated protein 1): involved in, IEA; IBA
- VPS8 (VPS8 subunit of CORVET complex): involved in, IBA; IEA

Genes annotated directly: involved in, IEA (5):
ANKFY1 RAB14 RUFY1 SAMD9 VPS39
